triphenyl phosphate
Homo sapiens, Harmonizome dataset CTD Gene-Chemical Interactions

An aryl phosphate resulting from the formal condensation of phosphoric acid with 3 mol eq. of phenol. (Chemical Entities of Biological Interest Ontology, CHEBI_35033)

Link: http://ctdbase.org/detail.go?type=chem&acc=C005445
Set type: chemical
Association: gene-chemical associations by manual literature curation
Measurement: association by literature curation

Genes (10):
- AR (androgen receptor)
- CHRNA4 (cholinergic receptor nicotinic alpha 4 subunit)
- CHRNB2 (cholinergic receptor nicotinic beta 2 subunit)
- ESR1 (estrogen receptor 1)
- NR1I2 (nuclear receptor subfamily 1 group I member 2)
- NR3C1 (nuclear receptor subfamily 3 group C member 1)
- PGR (progesterone receptor)
- PLIN1 (perilipin 1)
- PPARG (peroxisome proliferator activated receptor gamma)
- TP53 (tumor protein p53)
